ZNF713 (zinc finger protein 713)
Homo sapiens, ChEA3 tissue library, innate immunity

Content: genes co-expressed with the factor in samples of this tissue

Co-expressed genes (300):
MOK DZANK1 XXBAC-BPG181M17.5 CTDSPL2 TSLIG2 NTNG1 ERG28 ZNF43 ZNF708 TSPAN12 C11orf58 MCAM HMGN2P4 ING2 RAB11A TMA16 LRRC47 HCG4P5 IVNS1ABP AC104532.2 C2orf69 CWC15 PMS2P4 CLYBL TMED4
RP11-1021N1.1 SUGT1P3 TATDN1 PCYOX1 CSTF1 SHLD3 PNPLA3 C9orf85 PDHB SDR39U1 SMIM7 THAP7 CEP43 PPP2R1B NCBP2AS2 ZDHHC21 UBE2L5 COMMD2 UBA3 SIGLEC17P INHCAP EPM2A BOLA2B EGLN1P1 PCBD1
MED29 SNAPC5 SMUG1 NUDT8 CNNM3 HIBCH PMS1 IDNK RNF121 ZNF737 TNNI2 ERCC3 RNASEL AC027612.6 STX16 RRAS RP11-43F13.1 ZBTB49 SRD5A3 RP11-613M10.9 MED31 ZHX1-C8orf76 AC000367.1 UQCR10 UBXN8
FKBP7 EMC1 ANKRD39 PIP5KL1 GOPC PIK3R1 AC018755.18 ATG12 RCE1 CCDC34 BSG ZNF821 GGH CDIP1 ZNF420 PFDN2 MESD SRD5A1 GINM1 GOT2 ATG4C CRIPT PDCD2L ABHD14A-ACY1 EIF1AY
LRRC37A5P FAM174C AIG1 ARV1 NPAT AP1S1 DPCD HSPA14 RPP14 GALNT11 MAP10 SNHG33 SPIN2B ALDH1B1 DUSP28 NUBPL MTCO1P15 MMGT1 ZMYND10 PIP4P2 TMSB4XP4 PLEKHA3 TMEM14B STBD1 VPS33B
WDFY1 SPATA20 SCAMP3 EMC7 ALG1 MNS1 SLC39A9 GTF2H1 LIN54 IPO5P1 URI1 MPC1 FN3K HEATR3 ALDH4A1 NIPSNAP1 VAMP3 ISCU FKBP1C FDX1 NAXE SH3RF2 SIGLEC11 LRPAP1 DEMA1
TIMM10B L3MBTL1 SUMF2 EPDR1 C15orf61 CTD-3092A11.1 ANOS2P SETD9 MBIP LSM2 NRSN2 TCEAL1 IGKV1-12 DCAF16 TCEA1 INTS15 STRA13 SLC1A3 RP11-196G11.1 IMP3 MRGPRF CFAP68 SDHAP3 SLC35E4 TOR1A
COQ8B TPGS2 POLR2H RBM12B SERGEF QPCT AMDHD1 GLG1 LPCAT4 NDUFC1 ANKRA2 AC090958.1 MED9 G6PC3 ABCC6P1 NTAQ1 IGKV3D-15 LSM4 CDK2AP2 CCDC7 BCKDHA CRLF3 CTSV MTCYBP6 IER3IP1
HSFY5P RARS1 DEPDC7 ZNF343 AP000949.1 IGLV3-31 RP11-841C19.4 ADK GAPDHP61 ZNF254 MED8 RP1-300I2.3 RAB11AP2 OR4C7P CTC-360J11.5 RP13-644M16.5 CTC-360J11.6 RP11-74M13.3 SUMO1 RP11-657G5.2 RP1-81D8.4 IGKV2D-36 CAAP1 PSMG2 IGKV2-19
IGKV1-35 TMEM35B RP11-107P7.2 RPL7AP13 CTD-2526A2.5 RP11-25D10.1 AC009161.1 RP11-66B24.3 IGHVIII-67-2 RP11-324E6.4 SLC35B1 CCDC25 MADCAM1 AC068287.1 AC004129.7 IGKV1-33 RP6-166C19.12 RP6-166C19.13 RP6-166C19.15 RP6-166C19.19 RP6-166C19.21 RP11-56P9.8 ZNF675 RP11-575G13.3 ARCN1
RP11-413N13.1 CT47A10 CT47A2 CT47A3 CT47A4 CT47A5 CT47A8 CT47A9 DEFB112 RP11-359P18.2 RP5-1021I20.7 RP11-359P18.8 MRS2 ZNF519P2 SNX3P1Y MTND4LP19 RP11-88H1.1 YWHAQP9 USP17L19 RP11-42I10.3 RP11-790I12.4 AC137527.2 IGHD2OR15-2A IGHD2OR15-2B KRTAP19-9P
ELOCP5 KRTAP19-7 DEFB108A POLR2LP1 CTC-233O10.1 RP4-630C24.1 RP11-706C16.13 SYF2 OR5BN1P OPA1 HMGB1P22 RP11-536P16.8 RP11-275F13.3 AC063956.1 AC063956.2 RP11-568A7.1 RP11-744J10.2 RP11-598F17.2 RP11-432M8.10 PRRC2CP1 NOP16 POMC RP11-475F14.1 YME1L1P1 LCE4A
